Gene signatures from one study
Organism: Mus musculus
Source: MSigDB 2026.2.Mm, chemical and genetic perturbations
Publication: Bredemeyer AL et al., PMID 18849970
Datasets: GSE9024

DNA double-strand breaks are generated by genotoxic agents and by cellular endonucleases as intermediates of several important physiological processes. The cellular response to genotoxic DNA breaks includes the activation of transcriptional programs known primarily to regulate cell-cycle checkpoints and cell survival. DNA double-strand breaks are generated in all developing lymphocytes during the assembly of antigen receptor genes, a process that is essential for normal lymphocyte development. Here we show that in murine lymphocytes these physiological DNA breaks activate a broad transcriptional program. This program transcends the canonical DNA double-strand break response and includes many genes that regulate diverse cellular processes important for lymphocyte development. Moreover, the expression of several of these genes is regulated similarly in response to genotoxic DNA damage. Thus, physiological DNA double-strand breaks provide cues that can regulate cell-type-specific processes not directly involved in maintaining the integrity of the genome, and genotoxic DNA breaks could disrupt normal cellular functions by corrupting these processes.

BREDEMEYER_RAG_SIGNALING_NOT_VIA_ATM_DN
Genes down-regulated in pre B lymphocyte after induction of physiological DNA double-strand breaks (DSB) by RAG2; the changes are independent of ATM signaling. Source: Table 1S.
71 genes: Fundc2, 2610507I01Rik, Gpatch2, Crlf1, Rpap2, Slx1b, Gfod1, Pecr, Kremen1, Imp4, Smurf1, Riok3, Clec2i, Abca1, D230022J07Rik, Trim12a, Sult1a1, 2010109A12Rik, Pcbp4, Tmem100, Avl9, Irgm2, Camk4, D2hgdh, Abhd14a, Nav2, Ccbe1, Slc15a2, Pdzd2, Spata13, Pyurf, Ift22, Klrd1, Lifr, Trf, Zfp974, Slpi, 4933404O12Rik, Rgs18, Lancl1, Slc11a2, Zfp131, Dusp3, Hipk2, Asb10, Kantr, Asph, Msh5, 6820402A03Rik, Tspan2, Kbtbd2, Rab19, Rfc3, Jakmip1, Cacna1h, Eif2s1, Scn8a, Rasgrp3, H2-Ea, Arvcf, Rnf122, Osr2, Naglu, Pi4k2a, Tecpr1, Hvcn1, Zw10, Gimap3, Gpsm1, Cenpa, Snx10

BREDEMEYER_RAG_SIGNALING_NOT_VIA_ATM_UP
Genes up-regulated in pre B lymphocyte after induction of physiological DNA double-strand breaks (DSB) by RAG2; the changes are independent of ATM signaling. Source: Table 1S.
67 genes: Bloc1s2, Tmod4, Pla2g4b, Sec23ip, Hgsnat, Zc4h2, Klhl7, Sned1, Lsm12, Acp3, Jade1, Timmdc1, Iqcf1, Slc5a9, Wasf2, Sgcb, Prrg4, Pik3ap1, Rcan1, Cd244a, Paip1, Notch2, Smg1, Edaradd, Prelid2, Cdc23, St6galnac2, Gh, 6820402A03Rik, Ccnd1, Akr1c13, Pi4kb, Kansl1l, Sbspon, Sh3rf1, Rab32, Ctse, Pcdh11x, Thoc1, Coq4, Pja1, Il12a, Maff, Ccr5, Shfl, Ehd3, Crygn, Isoc1, Fam32a, Mpp7, Klhl14, Ahcyl2, Txndc15, Gak, Zfp14, Xaf1, Dock7, Adat2, Poglut1, Elovl6, Rnf157, Cep15, Slc20a1, Ky, Cnrip1, Maf, Cdhr2

BREDEMEYER_RAG_SIGNALING_VIA_ATM_NOT_VIA_NFKB_DN
Genes down-regulated in pre B lymphocyte after induction of physiological DNA double-strand breaks (DSB) by RAG2; the changes depend on ATM but not NFKB signaling. Source: Table 2S.
44 genes: Tgfbrap1, Dnai2, G6pd2, Cpt1a, Sspn, Esco1, Kif5b, A430035B10Rik, Pdxdc1, Tmem254, Ank3, Cdk5rap1, Cuedc1, D2hgdh, Lsm8, Cpeb2, Acadl, Mtdh, Taf4b, H2-M3, Cenpc1, C1galt1, Cited2, Pomt1, Eya1, Acad10, Tceal9, H2-Ab1, Pctp, Trim30d, A930015D03Rik, Bhlhe41, 6030400A10Rik, Phka1, Ccdc126, Cpne9, Rnf157, Mpzl2, Entpd1, Slc44a1, Irak4, Acp5, Slc4a8, Tnk2

BREDEMEYER_RAG_SIGNALING_VIA_ATM_NOT_VIA_NFKB_UP
Genes up-regulated in pre B lymphocyte after induction of physiological DNA double-strand breaks (DSB) by RAG2; the changes depend on ATM but not NFKB signaling. Source: Table 2S.
55 genes: Pkd2, Pepd, Il6st, Cyp2j9, Acer3, Kif16b, Ltb, Msrb2, Ldlrad3, Dock7, Tmem71, Zfp182, Slc20a1, Sell, Retreg1, Iftap, Gm10524, Cldn34c1, Jun, Csgalnact1, Smo, Anxa4, Igf2bp3, Sh2d5, Nat2, Hook1, Neurl3, Colec12, Trim68, Cib1, Kcnk6, Map3k8, Fggy, Rab39, Dusp16, D17H6S56E-5, Zfp579, Prrg4, Csrp2, Kif17, Pabpc5, Nfix, Cybb, Snrnp25, Crim1, Ift81, Qsox1, Tcaim, Golm1, Thbd, Camk2b, Akr1e1, Dipk1a, Siva1, Bcl11a
